# compound 3 [PMID: 23134120]

Organism: Homo sapiens
Source: Probes & Drugs

Targets (4):
- OPRM1 (opioid receptor mu 1): agonist; biochemical pActivity 6.08; cellular pActivity 6.08
- OPRK1 (opioid receptor kappa 1): partial agonist; biochemical pActivity 7.85; cellular pActivity 7.85
- DRD2 (dopamine receptor D2): agonist; biochemical pActivity 6.93; cellular pActivity 6.84
- DRD3 (dopamine receptor D3): agonist; biochemical pActivity 6.77; cellular pActivity 7.14
